# NR4A3 (nuclear receptor subfamily 4 group A member 3)

Organism: Homo sapiens
Source: ChEA3 tissue library, all tissues
Content: genes co-expressed with the factor in samples of this tissue

Co-expressed genes (300):
IL21, SMG1P5, TRAV24, CD83, RP11-608O8.2, BCL2A1, AC125232.1, ZFY, SAMSN1, NFKBID, TRAF1, TBC1D4, IL4, SOCS3, ICAM1, TNF, NFKB1, ZC3H12A, OTUD1, PTGS2, IL6, SLAMF7, REL, TRBV7-8, PFKFB3,
MMP19, FOSL2, OSTCP8, RNF19B, CCRL2, IL1B, IL10, IL27, ACOD1, IL1RN, PIM3, CSRNP1, MAP3K8, DDX3Y, ATF3, CD274, PLAUR, SLAMF1, LETM1P2, CHSY1, CCL3L3, IRAK2, SMG1P2, KDM6B, SOD2,
DUSP5, NFKB2, OASL, ADORA2A, GADD45B, GPR132, SPSB1, DHX58, AC092651.1, SOCS1, CREM, CCR5, TNIP1, LILRB4, EHD1, NR4A1, MSC, GPR84, NIPAL4, HAS1, NINJ1, IL7R, CCL3, BCL3, FNIP2,
NEURL3, DUSP2, ETV3, PTPN1, AMPD3, THAP12, CD40, TICAM1, IER3, RNF144B, FFAR3, LAMP3, AC096921.2, VSIG4, EGR2, SIGLEC1, TNFSF9, SLC7A5P1, CXCL3, RELB, USP36, NR4A2, ZBTB32, TNFAIP2, KLF9,
PGAM1P10, HIVEP3, MLKL, TNFAIP8, ABTB2, SERPINB2, RPL29P28, GRAMD1A, INSIG1, TNIP3, NLRP3, RAB7B, CLCF1, SGPP2, IL10RA, CCND2, SLC15A3, OLR1, CXCL8, DRAM1, TMEM115, IL23A, KMO, TRIP10, AC013444.1,
GBP1, SERTAD1, FOLR2, STX11, HELZ2, SMC6, SLC2A6, IL15RA, CXCL2, LACTB, PPP4R2, BTG2, CD68, EMILIN2, TNFRSF1B, NFKBIZ, ADPRH, IL1A, RP11-12A2.1, CD80, PILRA, ARHGAP31, ARID5A, MCOLN2, LILRB2,
RIPK2, SQOR, LCP2, AC018463.4, SPHK1, USP12, PLK3, IFIH1, TMEM106A, CMPK2, NFKBIE, SRC, GCH1, NFKBIA, PLEK, CXCL11, IFNB1, GPR31, NPM1P13, STAT5A, WI2-1896O14.1, RP11-181C21.4, RASL11A, CTSZ, FNBP1,
WDR46, EGR3, NXF1, THBD, FTL, RGCC, METRNL, ISG15, SLC43A2, CCL3L1, PELI1, C11orf96, RPL9P32, RP11-374M1.9, LILRB5, ING2, PNN, ISG20, ARHGAP10, IDI2, EIF4BP6, UBE2J2, SH2B3, MAP2K3, P2RX7,
CEBPB, ADPRS, EPOP, IFIT2, EIF1P6, COXFA4L3, CDK2AP2P2, RSAD2, SYT6, CSF3, ZFP36, CDKN1A, CHST7, BHLHE40, IL2RA, CYP27B1, GPR137B, SMAD7, PDE4B, JUNB, TNFAIP3, IFIT3, HBEGF, PIK3R5, GM2A,
GBP2, RP11-591L14.1, MTF1, HIVEP2, GK, LAP3, CD86, IL3RA, ZNFX1, SBNO2, LGMN, ZDHHC20, SLC26A11, MAPKAPK2, RAB39A, FCGR1CP, CH507-42P11.8, PNRC1, RP11-58K22.2, PML, OSTCP6, MOB3C, ARPC3P2, RUNX3, TRIB1,
CH507-9B2.1, B4GALT5, IDO1, RHOG, CEBPD, TOM1, FCAMR, CXCL16, ZFYVE26, ADGRE2, CD4, XXBAC-BPG116M5.17, RP11-465B22.3, NFE2L2, LILRB1, CTSB, NFATC1, RP11-154D3.1, TSLP, RPL29P22, RP11-462B18.1, PTGIR, ADRA2B, FOSB, CASP5,
LSMEM1, CCR7, PTX3, SLC39A8, RIPK1, ADA2, HSPD1P8, FLVCR2, C1QC, HCAR2, RRAD, MX2, XIRP1, CCDC32, ETS2, SUSD6, PPTC7, FOXP1, PDCL3P5, MAN2B1, NFATC2, DOT1L, JOSD1, AGFG1, BATF3
